Phenotype: anal fin pterygiophore
Species: Danio rerio
Database: ZFIN single-gene phenotypes, by affected structure or process
Description: A range of twelve to fourteen rod-like internal median skeletal support structures of the anal fin, comprised of both bone and cartilage and found between vertebrae 14 and 21.
Identifier: ZFA:0001420
Parent terms: is a anatomical entity; is a anatomical cluster; part of anal fin skeleton
Child terms with annotated genes: anal fin proximal radial (1)
Aspect: zebrafish anatomy

Genes whose perturbation gives this phenotype (1):
- vav2 (vav guanine nucleotide exchange factor 2): (decreased amount) vav2<ty127/+> ZDB-PUB-970108-4

Further genes annotated to more specific terms (1):
- gdf5 (growth differentiation factor 5)
